Organism: Homo sapiens
Source: Harmonizome dataset GeneRIF Biological Term Annotations
Set type: biological term
Association: gene-biological term associations from literature-supported statements describing functions of genes
Measurement: association by literature curation

Genes (2):
- PSMD2 (proteasome 26S subunit ubiquitin receptor, non-ATPase 2)
- UBLCP1 (ubiquitin like domain containing CTD phosphatase 1)

Gene list: rpn1
ribophorin I. This gene encodes a type I integral membrane protein found only in the rough endoplasmic reticulum. The encoded protein is part of an N-oligosaccharyl transferase complex that links high mannose oligosaccharides to asparagine residues found in the Asn-X-Ser/Thr consensus motif of nascent polypeptide chains. This protein forms part of the regulatory subunit of the 26S proteasome and may mediate binding of ubiquitin-like domains to this proteasome. [provided by RefSeq, Jul 2008] (NCBI Entrez Gene Database, 6184)
